# MSp(WBbt:0005912)

Organism: Caenorhabditis elegans
Source: WormEnrichr library Anatomic Associations WormBase 2018
Set type: genes associated with an anatomical structure

Genes (25):
nit-1, sun-1, tbx-35, lit-1, nhr-2, ceh-51, hlh-29, hlh-25, hlh-27, sdz-4, sem-2, hlh-28, sdz-38, scc-1, sdz-33, sdz-1, inx-3, mes-3, ref-1, gsr-1, sdz-31, mrg-1, plp-1, med-1, sdz-36
